Disease: polycystic kidney disease 8
Species: Danio rerio
Database: Alliance of Genome Resources disease annotations
Description: An autosomal dominant polycystic kidney disease that is characterized by enlarged kidneys, arterial hypertension, and kidney failure and that has material basis in heterozygous mutation in the NEK8 gene on chromosome 17q11.
Identifier: DOID:0051081
Synonyms: PKD8
Parent terms: is a autosomal dominant polycystic kidney disease
Evidence codes: IEA electronic annotation

Associated genes (1):
- nek8 (NIMA-related kinase 8): implicated via orthology, IEA based on NEK8 (Hsa)
